ZHX3 (zinc fingers and homeoboxes 3)
Homo sapiens, ChEA3 tissue library, adipose

Content: genes co-expressed with the factor in samples of this tissue

Co-expressed genes (300):
DLG5, NCOA3, FAM168A, SPECC1L, RBFOX2, NAV2, SMCR8, ZC3HAV1L, EVC, PTPRG, LAMC1, ZEB1, NIPAL3, ZNF623, PEAK1, EIF4G3, PIGCP1, PCDHGB7, CLASP1, GLG1, BNC2, TCP11L1, YEATS2, ERCC6, FBXW8,
USP53, FAT4, FOXO3, ERC1, DPY19L3, RGP1, PTPN14, IGF1R, MTR, GIGYF2, DOCK1, RPS6KA2, VGLL3, XPC, KDM5B, ZNF618, DNMBP, TECPR2, ZNF81, MED13L, KIRREL1, CREB3L2, ZNF526, S1PR2, ABCC1,
AGAP1, PRKD1, AMOTL1, ZNF587, CDC42BPA, GPSM2, LAMA2, ZNF773, GLI3, NID1, CCDC6, RNF216, ATP10D, REV3L, SIMC1, GPR63, WEE1, TCF20, FOXK1, ZMAT3, CHD6, PLEKHM3, GTF3C4, ZNF699, ZNF516,
SEC31A, MAML2, BTBD7, TUT7, KATNIP, KAT6B, ZNF605, ZNF142, CDK12, FNDC3B, ARHGAP35, SLC30A4, TP53BP1, DHX8, LPAR1, RIC1, UBE4B, AFF4, VPS13B, NBPF20, EP300, TRAM2, NEK6, DNAJC16, SNX29,
HERC2, SCRN1, NF1, GBF1, LARP1, ZSCAN25, PRKCA, EPG5, EVC2, LRIG3, SEPTIN11, SBF2, OTULIN, ZNF486, ZNF496, ZNF609, AC063976.7, ZBTB38, MTAP, TMOD3, FKBP9, H6PD, BORCS5, MTOR, SH3PXD2B,
NOTCH2, PRKG1, ARSG, USP46, C6orf89, ZC3H12C, POLR3A, IGF2R, TFPI, SLC2A10, PDGFRB, GPR161, NEK1, ALDH1L2, SMIM14, YLPM1, CLEC16A, RAPH1, POLH, DYNC1H1, ADAMTS7P4, HDLBP, ZNF417, MFAP3, BBX,
ARHGEF9, POFUT3, PCNT, PCDHGA6, TMEM131, PCDHGB3, ZMYM4, POLR3D, SEC16A, GNB4, ANTXR1, POLR1A, MTCL2, CCDC80, MAVS, CHML, SPATS2, KDM5A, PCDHGA5, FAM114A1, GOLGA3, UBXN7, TEAD1, FANCC, FAM193A,
UBR4, KLF12, TANC2, RP11-274B21.1, SPEN, TMEM39A, RBM12, SLC35F5, ZNF555, CACNA1C, TBX18, PUS7L, MAMLD1, RECK, ZBED6, MAP1B, DPYSL2, FAM120B, SEC14L5, ZNF236, PRDM5, ADAMTS2, PPFIBP1, GCNT1, CPLANE1,
GJC1, SATB2, KLHL42, XYLB, ATP8B2, MYOF, PDE4DIP, ZNF532, RALGAPB, DUSP18, CRMP1, ZNF621, URB1, ZCCHC7, ABI2, MCPH1, SSH1, ITPRIPL2, VWCE, VIRMA, CBX5, PRKCE, PROSER3, ZNF134, HIF1AN,
ATRN, ALG11, RIPOR3, EXOG, CH17-472G23.4, HECTD4, NAV3, MFGE8, SLC44A1, KIAA0513, TEX10, DST, BCAS4, ZFYVE26, SHC3, WDFY3, MAP4K4, KIAA0753, GGCX, GMEB1, BICD1, GLIS3, HEATR1, SAMD4B, NAV1,
EXOC8, ORAI2, ZFHX4, TRNP1, SART3, MED14, KCNJ14, CBFA2T2, NCOA7, TCAF1P1, PCDHGA11, ZNF264, KMT2A, ZNF785, ZNF674, TRIM32, JMY, PHF20, HEG1, CPT1C, NRDE2, SCN8A, TASOR2, NEXN, ANKRD50,
TXLNA, ZNHIT6, DHX57, MDN1, GCC2, A1BG, MINDY2, LIG3, GPATCH2L, TRRAP, TNKS, ZNF470, COL3A1, LAMB1, GMPS, PARVA, TMPPE, SNX19, HYCC1, GPATCH8, ZNF407, TOGARAM1, DENND2B, ICE1, FBXL7
